GO term: epithelium development
Species: Caenorhabditis elegans
Database: Gene Ontology annotations
Description: The process whose specific outcome is the progression of an epithelium over time, from its formation to the mature structure. An epithelium is a tissue that covers the internal or external surfaces of an anatomical structure.
Identifier: GO:0060429
Parent terms: is a tissue development; is a animal gross anatomical part developmental process
Child terms with annotated genes: morphogenesis of an epithelium (54); epithelial cell differentiation (22); skin epidermis development (1)
Aspect: biological process
Evidence codes: IEA electronic annotation; IMP mutant phenotype

Genes annotated directly (2):
- hmr-1 (Cadherin-related hmr-1): involved in, IEA
- dss-1 (putative 26S proteasome complex subunit dss-1): involved in, IMP PMID:18471277

Further genes annotated to more specific terms (72):
rsf-1 cogc-1 tsp-15 bar-1 elt-1 sqv-8 sqv-1 exc-4 erm-1 exc-6 apx-1 bus-1 sqv-5 dsh-1 rig-6 let-653 kal-1 cdh-3 cdh-8 mab-20 efn-4 sqv-3 arx-7 sdn-1 exc-9
cdc-42 gck-3 sqv-6 arx-6 dgn-1 paf-2 lin-41 arx-2 ceh-16 ztf-6 ref-1 mrck-1 cdh-12 ccm-3 alr-1 sqv-4 dsh-2 vha-16 lin-22 sqv-7 lin-18 vab-1 eff-1 arx-5 exc-7
mig-5 cdh-5 cdh-1 pax-3 vang-1 let-4 vab-23 exc-1 dgn-2 wsp-1 xnp-1 sma-1 lin-48 gck-1 C39F7.5 sqv-2 gpn-1 arx-4 swsn-1 magu-2 arx-1 bus-18
